Organism: Mus musculus
Source: Alliance of Genome Resources disease annotations
Evidence codes: IEA electronic annotation; TAS traceable author statement

Associated genes (4):
- Gp1ba (glycoprotein 1b, alpha polypeptide): implicated, TAS (Gp1ba<tm1Ware>) PMID:10706630 | implicated via orthology, IEA based on GP1BA (Hsa)
- Gp1bb (glycoprotein Ib, beta polypeptide): implicated, TAS (Gp1bb<tm1Ware>) PMID:15213102; TAS (Gp1bb<tm1Frla>) PMID:17095718 | implicated via orthology, IEA based on GP1BB (Hsa)
- Gp9 (glycoprotein 9 platelet): implicated via orthology, IEA based on GP9 (Hsa), gp9 (Dre); IEA based on GP9 (Hsa)
- Vwf (Von Willebrand factor): implicated via orthology, IEA based on VWF (Hsa)

Disease: Bernard-Soulier syndrome
A blood coagulation disease characterized by autosomal recessive inheritance of mucosal bleeding, purpuric skin bleeding, epistaxis, and menorrhagia with prolonged bleeding times, enlarged platelets and absence of platelet aggregation in response to von Willebrand factor that has material basis in mutation in the GP1BA gene, the GP1BB gene, or the GP9 gene which are subunits of the platelet membrane von Willebrand factor receptor complex, glycoprotein Ib. The forms of BSS caused by homozygous or compound heterozygous mutation in these genes are here referred to as types A1, B, and C, respectively.
Identifier: DOID:2217
Synonyms: BDPLT1; Bernard-Soulier thrombopathy; BSS; deficiency of platelet glycoprotein 1b; deficiency of platelet glycoprotein Ib; Giant Platelet Syndrome
Parent terms: is a autosomal recessive disease; is a blood platelet disease; is a syndrome; is a Inherited Blood Coagulation Disease
Child terms with annotated genes: Bernard-Soulier syndrome type A2 (1)
